MSGN1
Mus musculus, Enrichr library JASPAR PWM Mouse 2025

Set type: genes with a predicted binding motif of a transcription factor near the promoter
Resource: https://jaspar.elixir.no/

Genes (2009):
A3galt2, Aadacl4, Aars2, Aarsd1, Abhd16a, Abhd4, Abi3bp, Acad9, Acadvl, Accs, Acer2, Acod1, Acot1, Acox2, Acsf2, Actl10, Actn2, Actr3b, Actr6, Adam21, Adam28, Adap2, Adat2, Adat3, Adck5,
Adgrg2, Adgrg6, ADH6, Adh7, Adipoq, Adra2a, Afdn, Aggf1, Agk, Ago1, Agps, Agtpbp1, Aida, Akap12, Akap9, Akip1, Aknad1, Akr1b10, Aldh18a1, Aldh1a1, Aldh3b2, Aldh7a1, Alg1, Alg2, Alg6,
Alkbh1, Alkbh8, ALPP, Alx1, Alyref, Amer3, Ammecr1l, Amotl1, Anapc5, Anapc7, Ang, Angel1, Angpt1, Ankrd2, Ankrd34b, Ankrd37, Ankrd40cl, Anks1, Ano3, Ano7, Anp32b, Anp32e, Antkmt, Antxrl, Anxa4,
Aoc1, Ap2b1, Ap2m1, Ap5s1, Apba2, Apcs, Hap1, Aph1b, Apoa1, Apoa4, Apof, Apol7a, Arap1, Areg, Arhgap12, Arhgap18, Arhgap28, Arhgap9, Arhgef12, Arhgef16, Arhgef25, Arl13b, Arl5a, Arl5b, Armc12,
Armcx1, Armcx2, ARMCX5-GPRASP2, Armh2, Arpc2, Arpc5l, Arsj, Art5, Artn, As3mt, Asb18, Ascc2, Ascl4, Asdurf, Aspa, Atat1, Atf6b, Atg14, Atg16l1, Atg2a, Atg3, Atl3, Atp10d, Atp11c, Atp13a3,
Atp1a4, Atp5f1c, Atp5pd, Atp6v1f, Atp6v1h, Atrip, Atxn7l3b, Aunip, Aurkc, Awat1, Axin1, B3gnt4, B4galt7, Baalc, Bahcc1, Baz1a, Baz2a, Bbs1, Bbs10, Bbs5, Bche, Bckdha, Bcl11b, Bcl2l15, Bcl7b,
Bcl9l, Bco1, Bend6, Bend7, Bhmt, Bloc1s3, Bpifa1, Bpifc, Brat1, Brip1, Brms1l, Brpf3, Brs3, Bsdc1, Btg2, Bub1b, BUB1B-PAK6, Bud13, C1d, C1qc, C1ra, C1s1, C2cd5, C8b, Ca1,
Cacng3, Calcoco2, Calu, Camkmt, Camsap2, Capn1, Cpb1, Card14, Card6, Cartpt, Casp2, Casp9, Cav2, Cbr1, Cbx5, Cc2d2a, Ccdc126, Ccdc14, Ccdc146, Ccdc187, Ccdc30, Ccdc34, Ccdc57, Ccdc6, Ccdc78,
CCL21, CCL23, Ccl24, Ccl27a, Ccl8, Ccm2, Ccnb3, Ccndbp1, Ccng2, Ccni, Ccnl2, Ccr1, Ccser1, Cct6b, Cd180, Cd200r1, Cd207, Cd209a, Cd300lf, Cd302, Cd34, Cd3d, Cd40lg, Cd47, Cd55,
Cd59a, Cdc34, Cdc37l1, Cdc5l, Cdca4, Cdca5, Cdca8, Cdcp2, Cdh15, Cdh19, Cdh2, Cdh8, Cdhr1, Cdk10, Cdk5rap1, Cdkn3, Cdon, Cdrt4, CEACAM21, Cela1, Cela3a, Cep120, Cep135, Cep41, Cep78,
Cers1, Ces1g, CES2, CES3, Ces4a, Cfap161, Cfap299, Cfap90, Cfap97d1, CFC1B, Chchd1, Chchd10, Chd7, CHD9NB, Chek2, Chia1, Chic1, Chl1, Chlsn, Chodl, Chpf2, Chrna1, Chrna5, Chrna9, Cip2a,
Ciroz, Cks2, Clcf1, Cldn14, Cldn18, CLDN34, Cldn5, Clec16a, Clec1a, Clec2d, Clec2l, CLEC4C, Clec9a, Clic6, Cln3, Cln8, Clnk, Clptm1l, Clybl, Cmc4, Cmklr1, CMTM2, Cnot10, Cnot2, Cnot6l,
Cnot7, Cnrip1, Cntn1, Cntnap2, Cntrl, Cntrob, Cog4, Col19a1, Col28a1, Col6a1, Col9a2, Colec11, Colq, Commd8, Copg1, Cops6, Copz1, Copz2, Cox10, Cox16, Cpa4, Cpa6, Cplane2, Cpne2, Cpxcr1,
Crbn, CRIPTO3, Crisp3, Crispld1, Crlf2, Crtac1, Crtc2, Crx, Crybb3, Crybg2, Cryga, Crygb, Crygn, Crygs, Cs, Cse1l, Csn1s1, Csrp1, CST9L, Csta1, Cstb, CTAG1B, Ctdp1, Ctnnb1, Ctsb,
Ctxnd2, Cul1, Cuzd1, Cwf19l2, Cxadr, Cxcl16, Cxcr2, Cxcr5, Cxxc1, Cxxc5, Cybb, Cylc1, Cyp17a1, Cyp27b1, CYP2A7, CYP2F1, CYP2J2, CYP3A5, CYP4F8, Cystm1, Cytip, Cyth4, Cyyr1, Dact3, Dad1,
Dapk3, Dcaf1, Dcaf12, Dcaf8, DCAF8L1, Dcakd, Dcp2, Dcst2, Dctd, Dctn3, Dcun1d1, Ddit3, Ddo, Ddost, Ddr2, DDTL, Ddx17, Ddx18, Ddx27, Ddx4, Ddx55, Ddx59, Defa6, DEFB118, DEFB128,
DEFB129, DEFB130B, DEFB132, DEFB136, DEFB4B, Degs1, Dennd2b, Dennd6a, Depdc1a, Desi2, Dexi, Dgat2l6, Dhrs2, Dhrs7c, Dip2c, Dipk1c, Diras1, Dll1, Dmtf1, Dmwd, Dnaaf19, Dnaaf6, Dnah14, Dnah2, DNAH7,
Dnaja3, Dnajb13, Dnajb4, Dnajc18, Dnajc25, Dnajc28, Dnajc30, Dnajc5, Dnajc5b, Dnase1, Dnase1l1, Dnase2a, Dnmt3a, Dnmt3l, Dok6, Dok7, Dpep2, Dpep3, Dph3, Dph7, Dpp4, Dqx1, Dscaml1, Dsg1a, Dtd1,
Dtna, Duox1, Dusp12, Dusp18, Dusp28, Dusp9, Dync1i2, Dync2i2, Dynlrb1, DYNLT1, DYNLT2, Dzip3, E2f6, E4f1, Ear3, Ece2, Eci2, Ect2, Eda2r, Eepd1, Efcab7, Efcab8, Efna4, Egfl7, Ehbp1,
Ehd1, Ehmt2, Ei24, Eid1, Eid2b, Eif1ax, Eif3k, Eif4a3, Eif4e1b, Elmo2, Elmod2, Elof1, Elp2, Emb, Emc2, Emc9, Emcn, Eml1, Endog, Eno1, Enthd1, Entpd7, Epb41l2, Epb41l5, Epha2,
Ercc6, Erfl, Erh, Erich3, Ermard, ERVFRD-1, Esr1, Etv3, Eva1c, Exoc2, Exosc10, Exosc5, Exph5, F2rl3, F3, Faap20, Fabp4, Fabp9, Faf2, Fam110a, Fam110b, Fam110c, Fam110d, Fam151b, Fam167b,
Fam169a, Fam185a, Fam222b, FAM236B, Fam240a, Fam240b, Fam3d, FAM9B, Fanci, Farsa, Fasn, Fbf1, Fbll1, Fbln5, Fbp1, Fbxl15, Fbxl22, Fbxo15, Fbxo38, Fbxo43, Fbxo46, Fbxw20, Fcamr, FCGR1A, FCGR2C,
Fcmr, Fem1c, Fer1l5, Ffar3, Flg, Fgfr1, Fgfr4, Fhip1a, Fhit, Fhl5, Ficd, Flacc1, Flnb, Fmnl3, Fmo1, Fmr1, Fmr1nb, Fn1, Fndc8, Fndc9, Folr2, Foxg1, Fpgt, Fpr2, Frey1, Frk,
Frmd7, Frrs1, Fscn3, Fshb, Fstl4, Fubp1, Fuca1, Fuom, Fxyd4, Fyco1, Gab3, Gabpb2, Gabra6, Gabrr3, Gadd45gip1, Gadl1, Gal3st1, Galnt11, Galnt18, Galnt5, Galntl6, Galp, Ganab, Garin1a, Garin3,
Gas2, Gast, Gata2, Gatd3a, Gbe1, Gbp2, Gbp4, Gbp6, Gcc1, Gcgr, Gcnt1, Gdap1l1, Gdpd3, Gemin4, Gfap, Gfus, Galt, Ghitm, Ghrl, Gigyf1, Gigyf2, Gimap1, Gimap5, Gimap6, Gimap8,
Gjd2, Gk5, Glipr1l1, Glipr1l2, Glmn, Gls2, Glt1d1, Glt8d2, Glul, Glyat, Glyr1, Gmnn, Gnb3, Gne, Gnmt, Gnrhr, Golt1a, Gp6, Gpatch2, Gpc3, Gpc5, Gper1, Gpn1, Gpr142, Gpr151,
Gpr157, Gpr171, Gpr21, Gpr37, Gpr82, Gramd4, Grep1, Gria2, Grid2ip, Gripap1, Grk1, Grm5, Grn, Grpel2, Gsdma, Gsdmc, Gsdmd, Gstm1, Gstp1, Gsx1, Gtf2h4, Gtf3c5, Gyg1, Gzmb, H2ab2,
H2ac4, H2al3, H2bc13, H4C15, Hacd2, Hacl2, Hamp, Hapln2, Hapln3, Hapln4, Hapstr1, Hat1, Haus7, Havcr1, Hba-x, Hbq1a, Hc, HCAR3, Hck, Hdac10, Hdac4, Hdhd3, Hdhd5, Heatr3, Hectd3,
Hepacam2, Hephl1, Hesx1, Hey1, Hgd, Hgh1, Hint1, Hint3, Hip1r, Hirip3, HLA-DMA, HLA-DOA, HLA-DRB5, Hmgcl, Hmgcs2, Hmx2, Hnrnpc, Hnrnpl, Hook2, Hoxa3, Hoxa4, Hoxb3, Hoxd3, Hoxd4, Hpse2,
Hrnr, Hs3st3a1, Hsd17b13, Hsd3b1, Hsf2, Hspa12b, Hspa5, Hspb3, Hspb6, Iars1, Icos, Idi2, Ifi211, Ifi44l, Ifitm5, Ifna7, Ift27, Ift43, Ift80, Igf2r, Igsf6, Iho1, Il11ra1, Il12rb2, Il17f,
Il17re, Il1rl1, Il1rn, Il22, Il23r, Il25, Il36a, Il5ra, Il9, Impg2, Inca1, Inf2, Ing3, Inka2, Ints12, Ints14, Ip6k3, Ipp, Iqcc, Iqcm, Iqgap1, Irag2, Isca1, Isl1, Itch,
Itfg2, Itgax, Itgb5, Itgb6, Itgb7, Itih2, Itprid1, Jade1, Jkamp, Jtb, Jup, Kat2a, Kat7, Katnb1, Kcna4, Kcnab1, Kcnc1, Kcnh5, Kcnh8, Kcnk1, Kcns3, Kctd11, Kctd17, Kctd18, Kctd2,
Kctd20, Kctd4, Kctd5, KHDC1L, Kif19a, Kif26a, Kif3a, Kif3b, Kif4-ps, Kin, Klc3, Klf17, Klhdc1, Klhl13, Klhl15, Klhl24, Klhl26, Klhl40, Klk1, Klk12, Klrb1, Klrc1, Kng1, Kpna2, Krabd3,
Krt32, Krt40, KRT6C, Krt75, KRTAP10-11, KRTAP13-3, Krtap16-1, Krtap27-1, Krtap3-1, Krtap3-3, Krtap4-1, KRTAP4-12, KRTAP4-3, KRTAP4-5, Krtap5-2, Krtap8-1, Ktn1, Ky, L1td1, L3mbtl1, Lactbl1, Lad1, Lair1, Lama4, Lamb3,
Lamtor3, Lancl1, Lcat, Lcn10, Lcn8, Lcp2, Ldah, Ldb3, Ldhd, Lefty1, Leo1, Leprot, Lfng, LILRB5, LIMS3, Lipg, Lix1, Lix1l, Lmo3, LOC107987479, LOC112694756, LOC124905743, Loxl4, Lpar4, Lpar6,
Lpxn, Lrfn1, Lrguk, Lrp5, Lrrc17, Lrrc18, Lrrc31, Lrrc39, Lrrc3b, Lrrc49, Lrrc66, Lrrfip2, Lrriq3, Lrriq4, Lrrtm4, Lrtm3, Lsamp, Ltbp3, Luc7l3, Lurap1l, Ly6g5b, Ly6l, LY6S, Ly9, Lyn,
Lynx1, Lyrm1, Lysmd1, Lyve1, Lyzl6, Lztfl1, Lztr1, Mab21l1, Macc1, Maea, Magea10, Mageb6-ps, Magi3, Manba, Map1lc3a, Map3k12, Map3k15, Map4k1, Mapk1ip1l, Mapk8, Matcap1, Matn1, Mbd3l1, Mbip, Mbl2,
Mbnl1, Mboat1, Mcc, Mcm3, Mcm3ap, Mcrip1, Meak7, Med12, Med24, Med27, Med9, Mei4, Metap2, Mettl17, Mff, Mfhas1, Mgst3, Mia3, Micall2, Mier3, Milr1, Mis18bp1, Mitd1, Mki67, Mllt10,
Mlxipl, Mmachc, Mmp12, Mmp13, Mmp21, Mmp28, Mmp3, Mob1a, Morn3, Mosmo, Mpc1l, Mpeg1, Mpp3, Mpzl3, Mrgprx1, Mro, Mroh1, Mrpl13, Mrpl30, Mrpl40, Mrpl41, Mrpl49, Mrps14, Mrps18a, Mrps2,
Mrps25, Mrps26, Mrps35, Mrs2, Ms4a12, Ms4a14, Ms4a18, MS4A4E, Ms4a8a, Msantd3, Msantd4, Msantd5, Msgn1, Msh3, Msmb, Msn, Msra, Mst1r, Mtch2, Mtfmt, Mthfd1l, Mthfd2, Mtif3, Mtrf1l, Mttp,
Muc13, Muc20, Muc5ac, Muc6, Mybl2, Mybpc1, Mycn, Mydgf, Myef2, Myh3, Myh6, Myh8, Myl3, Myl6b, Myo15b, Myo1e, MZT2B, N4bp2l1, Naa25, Naa35, Naa60, Naif1, Nanos3, Nat14, Nat8,
Ncam1, Ncapg, Ncf2, Ndc1, Ndel1, Ndfip1, Ndp, Ndufa3, Ndufa9, Ndufab1, Ndufaf3, Ndufaf4, Ndufb10, Ndufb11, Ndufb8, Ndufc1, Ndufs5, Necap2, Neurog3, Nfe2l1, Nfilz, Nfkbil1, Nfs1, Nhlrc4, Nhsl3,
Niban1, Nifk, Nipal2, Nipsnap3a, Nkx6-3, Nlgn1, Nlgn3, Nlrc4, Nlrc5, Nlrp1a, Nlrp4e, Nlrp9b, Nme1, Nme6, Nmt1, Nmur1, Nnmt, Nnt, Nol4, Nom1, Nop10, Nop14, Nopchap1, Nova2, Npdc1,
Nphp4, Nploc4, Nppa, Nprl3, Nqo1, Nr4a2, Nrip2, Nrros, Nt5c3, Nt5dc1, Ntrk2, Ntsr2, Nubp2, Nudt14, Nudt19, Nudt21, Nup205, Nup210l, Nup88, Nvl, Nxf2, Nxph1, Oas1b, Oas2, Obp2b,
Obscn, Oca2, Ocrl, Odad4, Odf1, Olfm4, Olig3, OPN1MW3, Oprm1, Or10a2, Or10a3, Or10ad1, OR10AG1, Or10c1, OR10G2, Or10g6, Or10g9, OR10H2, Or10p1, Or10q1, Or10s1, Or10x1, Or10z1, Or11h4, Or11h7,
OR11L1, OR12D3, Or13a1, Or13c3, OR13C8, OR13F1, OR14A2, OR14C36, OR1A2, Or1j1, Or1j4, Or2ag2, OR2AJ1, OR2AK2, Or2b6, Or2d2, Or2f2, Or2h1, OR2J2, Or2l13, OR2T5, OR2T7, Or2w1, Or2w3, Or2y1,
Or3a1, OR4A16, Or4b1, Or4c11, Or4c12, Or4c15, Or4c3, OR4C45, OR4C46, OR4C5, Or4d1, Or4d10, Or4d11, Or4d6, Or4e2, Or4f17, OR4F29, Or4k15, Or4n5, OR4X1, OR4X2, Or51f1, Or51i2, Or51m1, Or51q1,
OR51V1, Or52b6, Or52e5, Or52j3, Or52n1, Or52n2, Or52p1, Or52r1, Or56a3, Or56a4, Or56b1, Or56b2, OR56B4, Or5a1, OR5AC2, Or5al1, Or5an1, Or5b12, Or5b3, Or5d14, Or5d18, Or5d3, OR5H15, OR5K2, Or5k3,
OR5K4, OR5M1, Or5m3, OR5P2, OR5P3, OR5T2, OR5T3, Or5v1, Or6a2, Or6b1, Or6b3, Or6c1, Or6c6, Or6c74, Or6f1, OR7A17, OR7D4, OR7E24, OR7G1, OR7G2, OR7G3, Or8a1, Or8d1, Or8d2, OR8G3,
OR8G5, OR8H3, Or8k3, OR8K5, OR8S1, OR8U1, Or9i1, Or9k2, Orai1, Ormdl2, Osbpl1a, Osbpl6, Otog, Ovol3, Oxct1, P2rx6, P2rx7, P2ry4, P4ha2, Pabir2, Pabpc6, Pak1ip1, Pam16, Papolg, Pappa,
Papss2, Paqr8, Pard3, Parp11, Parp9, Pasd1, Pate4, Patj, Pax2, Pax5, Pcbd1, Pcbd2, Pcbp4, PCDH11Y, Pcdha3, Pcdha4, Pcdha5, Pcdha9, Pcdhb16, Pcdhb3, Pcdhb4, Pcdhb5, Pcdhga12, Pcdhga5, Pcdhga6,
Pcdhga7, Pcdhga9, Pcdhgb5, Pcdhgb6, Pcdhgb7, Pcgf2, Pcnt, Pcnx1, Pctp, Pdcd1lg2, Pdcl3, Pdhx, Pdilt, Pdlim1, Pdpk1, Pdss2, Peak1, Pex12, Pex2, Pex39, Pex7, Pgap1, Pigf, Pgghg, Pgk1,
Pgm2l1, Pgp, Phactr4, Phc3, Pheta1, Phf11, Phgdh, Phka2, Phkg1, Phyhipl, Pianp, Pid1, Pign, Pigq, Pik3r6, Pikfyve, Pim3, Pip5k1c, Pithd1, Pitrm1, Pkm, Pknox1, Pla2g2f, Pla2g6, Plac1,
Plcxd3, Pld3, Pld4, Plekha1, Plekhs1, Plod1, Plppr2, Plppr3, Plscr1, Plscr4, Pm20d1, Pmis2, Pmpcb, Pnkd, Pnliprp2, Pnma8a, Pno1, Pnoc, Pnrc1, Poc5, Pof1b, Pofut2, Polg2, POLGARF, Poln,
Polr1a, Rbp7, Polr3k, Polrmt, Pomc, Popdc1, Porcn, Postn, Potefam1, Pou6f2, PPAN-P2RY11, Ppara, Ppargc1a, Ppid, Ppm1f, Ppm1k, Ppp1r16b, Ppp1r27, PPP1R2B, Ppp1r3a, Ppp1r9b, Ppp2r5c, Ppp4r1, Ppp4r3c1, PRAMEF7,
Prcc, Prdm5, Prdx2, Prdx5, Prepl, Prex2, Prim1, Prkag1, Prkar1a, Prkcq, Prl, Prlh, Prmt7, Proc, Prok1, Pros1, Proser3, Prpf39, Prpf4b, Prph2, PRR23B, Prr30, Prr33, Prr9, Prss12,
Prss2, Prss57, Psmd12, Psme1, Psrc1, Ptch2, Ptdss2, Ptges2, Ptgs1, Ptpn5, Ptpn6, Ptpra, Ptprc, Ptprh, Ptprz1, Pttg1ip2, Pwwp2a, PWWP4, Pzp2, Qpctl, Qsox2, Rab11fip3, Rab21, Rab29, Rab3c,
Rab5c, Rab8a, Rad23a, Raly, Ramac, Ranbp10, Rap2b, Rasgef1a, Rassf6, Rbfox2, Rbm19, Rbm22, Rbm4, Rbm47, Rbm7, Rbm8a, Rbmx2, RBMY1D, Rcan1, Rcbtb1, Rcl1, Rdh11, Rdh16, Rdh5, Rec114,
Recql5, Reep1, Reep4, REG1B, Rela, Relch, Rep15, Reps2, Retnlb, Rgl3, Rgs11, Rgs20, Rhbg, Rhoa, Rhoc, Rhog, Rhoj, RHOXF1, Rimoc1, Rinl, Ripply1, Rlbp1, Rmi1, Rnase1, Rnaseh1,
Rnaseh2a, RNF103-CHMP3, Rnf125, Rnf133, Rnf138, Rnf141, Rnf145, Rnf146, Rnf26, Rnf39, Rnf44, Rnf7, Rnft2, Rnls, Robo4, Romo1, Rpain, Rpf1, Rpl29, Rpl32, Rpl35, Rpl36al, Rpp25, Rprd2, Rprml,
Rpusd4, Rrp7a, Rsbn1l, Rsu1, Rtf2, Rtl8c, Rtn2, Runx1t1, Ruvbl2, Rwdd4a, S100a2, S100a5, S100a9, Saal1, Sack1a, Sack1g, Sall4, Samd4b, Samd7, Sap30bp, Sapcd2, Satb2, Scaf1, Scap, SCGB1D1,
Scgb3a2, Scimp, Scn11a, Scn3a, Scpep1, Scrn1, Scyl3, Sdc3, Sdcbp, Sec16b, Sec24d, Selenbp1, Selenoi, Selenop, Sema3a, Sema3f, Senp1, Senp2, Sephs1, Sepsecs, Septin6, Serbp1, SERPINA1, SERPINA3, Serpina6,
Serpina9, SERPINB1, Serpinb12, Serpinb13, SERPINB3, Serpinb6a, Serpinb7, Serpinb9, Serpine2, Serpini2, Sesn3, Setd2, Aig1, Sf3b3, Sfpq, Sft2d1, Sfxn1, Sfxn3, Sgca, Sgms1, Sgms2, SGO2, Sh2d1a, Sh2d1b1, Sh2d4a,
Sh2d6, Shcbp1l, Shd, Shf, Shoc1, Shroom1, SIAH1, Siglecl1, Sin3a, Sipa1l1, Siral2, Sirpb1a, Ska1, Slamf1, Slamf9, Slc10a2, Slc10a6, Slc11a1, Slc11a2, Slc12a9, Slc14a2, Slc16a5, Slc1a7, Slc22a13, Slc22a6,
SLC22A9, Slc23a1, Slc25a2, Slc25a21, Slc25a23, Slc25a27, Slc25a31, Slc25a37, Slc25a41, SLC25A52, Slc26a7, Slc27a4, Slc27a5, Slc28a1, Slc29a2, Slc29a4, Slc2a1, Slc2a7, Slc30a8, Slc34a1, Slc34a3, Slc35a5, Slc35f5, Slc37a1, Slc44a1,
Slc48a1, Slc49a3, Slc52a3, Slc5a2, SLC5A4, Slc5a9, Slc67a1, Slc6a7, Slc6a8, Slc7a6os, Slc8a1, Slc9a1, Slc9a5, SLC9C2, SLCO1A2, SLCO1B1, Slco1c1, Slco3a1, SLCO6A1, Slf2, SLFN12L, Slfn5, Slirp, Sltm, Slx4,
Smarcb1, Smc4, Smco2, Smim10l1, Smim26, Smim29, Smim35, Smim44, Smim5, Smpd3, Smug1, Snapc2, Snapc3, Snapc5, Snd1, Snrnp200, Snrpa1, Snrpd2, Snrpf, Sntn, Snx27, Snx7, Soat2, Sohlh1, Sos2,
Sostdc1, Sox30, Sox6, Sp3, Sp9, Spaar, Spag16, Spag17, Spag4, Spag6, Spam1, Sparcl1, Spata13, Spata17, Spata18, Spata22, SPATA31A1, SPATA31F1, Spata31h1, Spata46, Spatc1l, Spdef, Spef2, Spib, SPIN2B,
Spink13, Spink4, Spink8, Spmap2, Spmip2, Spns1, Spock3, Spop, Spring1, Sprr3, Spry1, Sptssb, Spty2d1, Spz1, Srarp, Srcap, Srcin1, Srd5a3, Add1, Srgap1, Srgap2, Srms, Srp19, Srrm2, Srsf7,
SSX4B, ST20-MTHFS, St6gal2, Stard3, Stim2, Stk24, Stk35, Stk4, Strada, Strip2, Strit1, Styk1, Styx, Sub1, Sucnr1, Sult2a1, Sult6b1, Sumo2, Sun1, Sun5, Susd1, Susd4, Svs3a, Syce1, Syce1l,
Sycp3, Synj1, Synpo2, Syp, Sypl1, Syvn1, Szrd1, Taar1, TAAR8, Tac4, Taco1, Taf12, Taf1a, Taf5, Taf7l, Tamm41, Tars1, TAS2R1, TAS2R10, TAS2R13, TAS2R14, Tas2r146-ps1, TAS2R4, TAS2R40, Tbc1d12,
Tbc1d19, Tbc1d21, Tbc1d22b, Tbc1d30, Tc2n, Tcaf1, Tcea1, Tceal1, Tcf7l2, Tcirg1, TCL1B, Tcof1, TCP10L, TCP11X1, Tcta, Tecrl, Tektip1, Telo2, Tenm4, Tent4b, Tet3, Tex44, Tex47, Tex51, Tfe3,
Tfec, Tfpi, Tg, Tgds, Tgif2, TGIF2LY, Thap1, Thsd8, Tifab, Tigd3, Timcc, Timeless, Timm50, Tinag, Tinagl1, Tktl2, Tldc2, Tle2, Tlr1, Tlr3, Tlr6, Tma16, Tmc1, Tmeff2, Tmem102,
Tmem106a, Tmem156, Tmem208, Tmem230, Tmem231, Tmem52, Tmem52b, Tmem62, Tmem63c, Tmem69, Tmigd1, Tmprss11a, Tmprss11d, Tmprss11f, Tmsb10, Tmt1a, Tmx4, TNFAIP8L2-SCNM1, Tnmd, Tnni3, Tnnt3, Tnp2, Tnpo2, Tnrc6a, Tnrc6b,
Togaram2, Tomm20l, Tomm34, Tomm7, Top1, Topbp1, Tox2, Tpgs1, Tph1, Tpsb2, Traf3, Trappc11, Trappc5, Trappc6a, Treh, Trem2, Treml1, Treml2, Trex1, Trim10, Trim16, Trim26, Trim42, Trim5, TRIM6-TRIM34,
Trim69, Triqk, Troap, Trp53inp2, Trp53rkb, Trpm5, Tspan31, Tspyl4, Tstd1, Ttc23, Ttc28, Ttc3, Ttc5, Ttc6, Ttc9b, Ttf2, Ttll9, Ttr, Ttyh1, Tulp3, Twnk, Tyr, Tyw5, Uba7, Ube2g2,
Ube2q2, Ube2s, Ube2z, Ubiad1, Ubqlnl, Ubr1, Uchl1, Uchl3, Ucma, Ucp2, Ugt1a6a, Ugt1a7c, Unc5c, Unc93a, Upk1b, Upk2, Uqcrb, Usp11, Usp24, Usp30, Usp40, Usp7, UTP14C, Utp25, Vac14,
Vars1, Vasn, Vat1l, Vav1, Vcl, Vdac1, Vegfd, Veph1, VN1R4, VN1R5, Vps28, Vps37c, Vps50, Vps72, Vsnl1, Vwa2, Vwa3a, Vwa5a, Vwa5b2, Wac, Wbp1, Wbp2nl, Wdr20, Wdr59, Wdr64,
Wfdc11, Wfs1, Wls, Wnt16, Wtap, Xirp2, Xkr9, Xrcc5, Ybey, Yeats4, Yipf4, Ypel1, Zar1l, Zbtb14, Zbtb20, Zbtb48, Zdhhc15, Zdhhc19, Zdhhc24, Zeb2, Zfand4, Zfhx3, Zfp143, Zfp212, Zfp260,
Zfp354c, Zfp37, Zfp608, Zfp775, Zfp82, Zfp92, Zfpm1, Zfpm2, Zik1, Zkscan8, Zmym1, Zmym6, Zmynd15, ZNF233, ZNF25, ZNF274, ZNF34, ZNF345, ZNF358, ZNF429, ZNF558, ZNF561, ZNF570, ZNF593OS, ZNF605,
ZNF780A, ZNF845, Zpbp, Zpld1, Zranb2, Zswim8, Zxdc, Zyg11b
